CDC42BPA (CDC42 binding protein kinase alpha)
Homo sapiens, KEA3, PIPs library

Content: binding partners predicted by PIPs

Interacting proteins (5):
EFNB2, BTK, LCP2, WAS, WIPF1
